Gene list: CRD-mediated mRNA stabilization
Species: Homo sapiens
Database: Harmonizome dataset GO Biological Process Annotations 2023
Description: An mRNA stabilization process in which one or more RNA-binding proteins associate with a sequence in the open reading frame called the coding region instability determinant (CRD). (Gene Ontology, GO_0070934)
Link: http://amigo.geneontology.org/amigo/term/GO_0070934
Set type: biological process
Association: gene-biological process associations from curated gene annotations
Measurement: association by literature curation

Genes (11):
- CSDE1 (cold shock domain containing E1)
- IGF2BP1 (insulin like growth factor 2 mRNA binding protein 1)
- DHX9 (DExH-box helicase 9)
- PABPC1 (poly(A) binding protein cytoplasmic 1)
- IGF2BP3 (insulin like growth factor 2 mRNA binding protein 3)
- HNRNPD (heterogeneous nuclear ribonucleoprotein D)
- PAIP1 (poly(A) binding protein interacting protein 1)
- SYNCRIP (synaptotagmin binding cytoplasmic RNA interacting protein)
- HNRNPU (heterogeneous nuclear ribonucleoprotein U)
- YBX1 (Y-box binding protein 1)
- IGF2BP2 (insulin like growth factor 2 mRNA binding protein 2)
